Disease: molybdenum cofactor deficiency type A
Species: Rattus norvegicus
Database: Alliance of Genome Resources disease annotations
Description: A molybdenum cofactor deficiency that has material basis in homozygous or compound heterozygous mutation in the MOCS1 gene on chromosome 6p21.
Identifier: DOID:0111164
Synonyms: combined deficiency of sulfite oxidase, xanthine dehydrogenase and aldehyde oxidase type A; MOCODA; MOCOD type A; molybdenum cofactor deficiency, complementation group A; SULFITE OXIDASE DEFICIENCY DUE TO MOLYBDENUM COFACTOR DEFICIENCY TYPE A
Parent terms: is a molybdenum cofactor deficiency
Evidence codes: IEA electronic annotation

Associated genes (1):
- Mocs1 (molybdenum cofactor synthesis 1): implicated via orthology, IEA based on MOCS1 (Hsa), Mocs1 (Mmu)
